Organism: Mus musculus
Source: TargetScan Mouse
Method: predicted from conserved seed matches in 3' UTRs; 8mer sites are usually the strongest, then 7mer-m8 and 7mer-A1

Predicted targets whose best site is 7mer-1a (152):
Tmem121b, Dnaaf9, Wdfy2, Ptpro, Ppfia2, Med12l, Pfn2, Sec61b, Sf3b1, Per1, Zc3h7a, Phf24, Bcorl1, Slc6a1, Sgms2, Rarb, Ptprz1, Ndrg1, Tlcd3a, Maml3, Cdyl2, Ptbp1, Gxylt1, Snrk, Zbtb35,
Slc7a2, Sgk1, Slc8a2, Tfap2d, Lrrc7, Srpk1, Zbtb16, Rhod, Nrip3, Raph1, Aldh5a1, Mmp15, Tmem170b, Vps54, Atp6v0d1, Unc13a, Elfn1, Rbmx, Cmtm4, Meis2, Supt16, Raver1, Dot1l, Elavl1, Rb1cc1,
Zc3h14, Cmpk1, Foxp2, Tent5a, Gpm6a, Pan3, Tram2, Actn4, Hs2st1, Ric1, Kcnh7, Uba2, Meis1, Ube2q1, Fhip2a, Cdk13, Creb5, Ptprk, Tmem167, Ubfd1, Prdm16, Slc41a1, Ankrd28, Gdi2, Synpo2l,
Sertad4, Twist2, Rida, Clta, Foxc1, Ankrd44, Gch1, Ankrd12, Txlna, Pitpnm2, Ppp2ca, Exd2, Trhde, Arhgef9, Prrc2c, Sec61bl, Pex5l, Ppp2cb, Nup160, Ptprd, Cep85l, Celf1, Nup153, Sf3b4, Sox4,
Crk, Ago1, Bicc1, Fgfr1, Emp2, Hmgcll1, Jazf1, Sacm1l, Smarcd1, Chtf8, Braf, Arhgap12, Csnk1g3, Aftph, Acat2, Plekha3, Tjp2, Myrf, Vamp2, Pth1r, Pik3c2a, Timm17a, Rbpj, Ash1l, Rims1,
Sobp, Eif4a1, Sesn1, Virma, Ypel2, Arrb1, Sgpp1, Zfp740, Glra2, Grid2, Epha7, Kctd20, Dolpp1, Klhl42, Ralgapb, Foxp4, Prelid3b, Sp3, Tbpl1, Slc30a7, Maml1, Ptbp3, Syt1, Acat3, Adcyap1,
Mcl1, Efna4

Predicted targets whose best site is 7mer-m8 (178):
4930523C07Rik, 9330151L19Rik, Abca3, Acan, Acly, Acsl4, Acvr1b, Adamtsl4, Agap2, Agk, AI661453, Angptl4, Apold1, Arhgef2, Atoh8, Aven, Azin1, Bach1, Bahd1, Baz2a, Bcl3, Best3, Bsn, Calml4, Ccdc117,
Cdkn2aip, Cdr2l, Cemip, Cers2, Chpf2, Clcn1, Cltc, Cmtm6, Col8a2, Coro1b, Cox6a1, Crebzf, Csgalnact1, Cttnbp2, Ddx3x, Dip2b, Dlg5, Dlst, Dnal1, Eif5a, Exoc6b, Fam13a, Fbxl20, Fhip1b, Fkbp2,
Flot2, Fosl2, G6pdx, Galnt6, Ganab, Gapvd1, Gas2l1, Glyr1, Gm9797, Golga3, Gosr2, Gramd1a, Grik3, Gzf1, Hemk2, Ino80d, Itpripl1, Kcnd3, Kctd1, Klf7, Kmt5a, Lasp1, Lgi3, Lmod1, Luzp1,
Mcrip2, Mideas, Mink1, Mob3b, Mphosph9, Mpped1, Mycbp2, Naa40, Nab1, Nckipsd, Ncoa5, Nkx2-1, Nptx1, Nudt2, Numa1, Odc1, Osbpl8, Otx1, Pacsin1, Pappa, Papss1, Pax7, Pef1, Pitx3, Plagl2,
Plk3, Ppp1r9b, Ppp2r5d, Ppp4r3a, Ppp4r3b, Prrx1, Ptpn12, Rab11fip1, Rab14, Rab34, Rag1, Ranbp2, Rapgef6, Rasgrp3, Rbbp4, Rbm26, Retreg3, Ring1, Rnf126, Rragd, Rras, Sash1, Scarf2, Sec11c, Sec24a,
Sec63, Secisbp2l, Sema4b, Serping1, Sertad2, Sh3gl1, Slain2, Slc25a10, Slc25a25, Slc2a12, Slc51a, Slc7a8, Snx18, Snx30, Snx33, Socs5, Sox11, Spint1, Sppl3, Srek1, Srrm4, St13, Stk3, Strn, Stt3a,
Stx1a, Stxbp6, Syde1, Tax1bp3, Tbc1d12, Tfap2a, Tgfa, Tgif2, Timm8a1, Tmem267, Tnk2, Tpi1, Tram1, Trim2, Trim62, Tspan1, Ttbk1, Usf3, Usp2, Wdr81, Zbtb7b, Zc3h10, Zdhhc8, Zfp113, Zfp182,
Zfp335, Zfp462, Zfp91

Predicted targets whose best site is 8mer (161):
Furin, Adora1, Lpgat1, Ptbp2, Csf2, Shisa5, AW554918, Mrc2, Siral2, Lhx5, Slc50a1, Cacng4, Tbc1d13, Cacul1, Pcdhgc4, Scn2b, Mapk10, Rassf2, Gabpb2, Hoxb4, Cspg4, Myo18a, Ccdc81, Zfp385a, Nfat5,
Myh9, Agap1, Avl9, Rce1, Dusp1, Alpk3, Gm28635, Yes1, Usp32, Letmd1, Nptxr, Limd2, Hic2, Ip6k1, Pet100, Cacna1b, Pfkfb3, Gatd1, Ulk3, Tagln2, Chd3, Amot, Efemp1, Serpina9, Stx5a,
Hapln1, Usp20, Cfap46, Ttyh3, Qpctl, Thrap3, Sap30l, Foxl2, Mecom, 3110018I06Rik, Gpr173, Aqp1, Elf2, P2ry2, Als2, Tgfbr1, Appl2, Otub2, Bmf, Htr1b, Klhl17, Phf21b, Dhcr24, Npcd, Nkx2-2,
Nhsl2, Prrt2, S100pbp, Siglec15, Wasf2, Fbxl2, Mtcl2, Dpm2, Fut4, Entpd5, Kpna6, Celf4, Fgf1, Prss35, Efr3b, Dlgap1, Calm1, Sema4g, Bcl2l1, Adcy6, Cd47, Edem1, Grin2b, Vat1, Bcl2l2,
Celf6, Cyria, Zfp710, Rtn4rl1, Frs2, Mfsd2a, Gabarapl1, Flvcr1, Lhx9, Gpr26, Prex1, Col5a3, Grm5, Ctnnd1, Tamalin, Foxn1, Fam117b, Sfxn5, Arfip2, Ubxn7, Tmem74, Slbp, Sox8, Ctbp2, Nfya,
Orc4, Slc25a35, Nckap5l, Cdip1, Arf3, Dapk2, Nelfa, Klhdc10, Arhgdia, Kcnk3, Mllt3, Pald1, Cdc50a, Akap9, Zfp280c, Mafg, Rcl1, Wipi2, Rnf149, Vapb, Aqp3, Septin8, Msn, Pou3f3, Tmem59l,
Cntnap1, Plcxd2, Tom1l2, Afap1, Gdnf, Ythdf3, Eif4b, Rnf44, Marf1, Rap2c, Cnot9

microRNA family: miR-133-3p.1
